Organism: Homo sapiens
Source: Enrichr library BioPlex 2017
Set type: proteins that physically interact with the named protein or belong to its complex
Resource: http://bioplex.hms.harvard.edu/

Genes (13):
AARSD1, ARHGEF35, CASTOR3P, CREB3, FAM167A, GMDS, GMNN, KLHL29, ODAPH, SNX11, UNC119, UNC119B, ZNF517

Gene list: NPHP3
